pyruvate catabolic process
Xenopus tropicalis, Gene Ontology annotations

The chemical reactions and pathways resulting in the breakdown of pyruvate, 2-oxopropanoate.

Identifier: GO:0042867
Synonyms: pyruvate breakdown; pyruvate catabolism; pyruvate degradation
Parent terms: is a pyruvate metabolic process; is a monocarboxylic acid catabolic process
Aspect: biological process
Evidence codes: IBA biological aspect of ancestor

Genes annotated directly (3):
- ldha (lactate dehydrogenase A): involved in, IBA
- ldhb (lactate dehydrogenase B): involved in, IBA
- uevld (UEV and lactate/malate dehyrogenase domains): involved in, IBA
